# cell wall (1->3)-beta-D-glucan metabolic process

Organism: Schizosaccharomyces pombe
Source: Gene Ontology annotations
Aspect: biological process
Evidence codes: IMP mutant phenotype

The chemical reactions and pathways involving (1->3)-beta-D-glucans, compounds composed of glucose residues linked by (1->3)-beta-D-glucosidic bonds, found in the walls of cells.

Genes annotated directly (2):
- gas1 (1,3-beta-glucanosyltransferase Gas1): involved in, IMP PMID:21124977
- gas5 (1,3-beta-glucanosyltransferase Gas5): involved in, IMP PMID:21124977

Further genes annotated to more specific terms (9):
- bgs1 (primary septum and spore wall linear 1,3-beta-glucan synthase catalytic subunit Bgs1)
- bgs2 (spore wall 1,3-beta-glucan synthase catalytic subunit Bgs2)
- bgs3 (cell wall 1,3-beta-glucan synthase catalytic subunit Bgs3)
- bgs4 (cell wall and secondary septum 1,6 branched 1,3-beta-glucan synthase catalytic subunit Bgs4)
- gas2 (1,3-beta-glucanosyltransferase Gas2)
- gas4 (1,3-beta-glucanosyltransferase Gas4)
- mug9 (protein mug9)
- SPOM_SPBC19C7.04C (uncharacterized protein)
- SPOM_SPBP23A10.11C (circularly permuted 1,3-beta-glucanase)

Identifier: GO:0034407
Synonyms: cell wall 1,3-beta-D-glucan metabolic process; cell wall 1,3-beta-glucan metabolism; cell wall beta-1,3 glucan metabolic process; cell wall beta-1,3 glucan metabolism
Parent terms: is a (1->3)-beta-D-glucan metabolic process; is a cell wall beta-glucan metabolic process
Child terms with annotated genes: cell wall (1->3)-beta-D-glucan biosynthetic process (11); fungal-type cell wall (1->3)-beta-D-glucan metabolic process (11)
